Organism: Homo sapiens
Source: MSigDB 2026.2.Hs, GO molecular function

Members (6):
- VN1R1 (vomeronasal 1 receptor 1)
- VN1R17P (vomeronasal 1 receptor 17 pseudogene)
- VN1R2 (vomeronasal 1 receptor 2)
- VN1R3 (vomeronasal 1 receptor 3)
- VN1R4 (vomeronasal 1 receptor 4)
- VN1R5 (vomeronasal 1 receptor 5 (gene/pseudogene))

Gene list: GOMF_PHEROMONE_BINDING
pheromone binding
Exact source: GO:0005550
